# CAMTA1

Organism: Homo sapiens
Source: miEAA, TransmiR Transcription factors precursor

microRNAs (2):
- hsa-mir-12136
- hsa-mir-4485
